hoxb5
Homo sapiens, Harmonizome dataset GeneRIF Biological Term Annotations

homeobox B5. This gene is a member of the Antp homeobox family and encodes a nuclear protein with a homeobox DNA-binding domain. It is included in a cluster of homeobox B genes located on chromosome 17. The encoded protein functions as a sequence-specific transcription factor that is involved in lung and gut development. Increased expression of this gene is associated with a distinct biologic subset of acute myeloid leukemia (AML) and the occurrence of bronchopulmonary sequestration (BPS) and congenital cystic adenomatoid malformation (CCAM) tissue. [provided by RefSeq, Jul 2008] (NCBI Entrez Gene Database, 3215)

Set type: biological term
Association: gene-biological term associations from literature-supported statements describing functions of genes
Measurement: association by literature curation

Genes (14):
ANGPT2 CRABP1 HOXA9 HOXB5 HOXB6 HOXB7 HOXB8 MIR7-1 MIR7-2 MIR7-3 NKX2-1 PHOX2B RET SCGB3A1
